Organism: Macaca mulatta
Source: Gene Ontology annotations
Aspect: molecular function
Evidence codes: IBA biological aspect of ancestor; IEA electronic annotation

Genes annotated directly (1):
- PNKP: enables, IBA; IEA

GO term: polynucleotide 3'-phosphatase activity
Catalysis of the reaction: a 3'end (2'-deoxyribonucleotide 3'-phosphate)-DNA + H2O = a 3'-end 2'-deoxyribonucleotide-DNA + phosphate.
Identifier: GO:0046403
Parent terms: is a phosphatase activity
